# hsa-miR-548ae

Organism: Homo sapiens
Source: Harmonizome dataset TargetScan Predicted Conserved microRNA Targets
Set type: microRNA
Association: target gene-microRNA associations predicted using conserved miRNA seed sequences
Measurement: association by computational motif search

Genes (1092):
CKS1B, CPEB4, EEF1A1, SLC38A1, GNE, UBAC2, CDYL, DNMT1, TIGD3, IGFBP3, CSNK1G3, LLGL2, TMCC3, ZNF365, SKAP2, TAF4, CECR2, PUS7, ICAM5, MMADHC, EYA3, MAP3K1, LHX1, PLXNA4, DLL4,
TBC1D22B, PLEKHB2, MFAP2, MED12, CCZ1B, CALN1, GLCE, SLC25A44, EMSY, LRRTM4, SCG2, ZBTB2, SOX21, BBS5, ING3, OAF, XRN2, ZNF609, TGDS, AAGAB, SHISAL1, CRADD, COL17A1, GEM, HDAC9,
MRPL49, B4GALT4, TWF1, PDE10A, ANGPTL1, DHX32, HACD3, SCAI, CDKN1C, ZNF469, TNRC6B, ZNF740, BRD10, ZSWIM6, CLSTN1, PPP1R16B, SOCS1, PPP2R2B, USP43, ELOVL4, DIP2B, BEND4, RAB27B, BTG3, RBM27,
ANP32E, TMEM64, LRRC41, FRS2, TAF5, GDPD1, REV1, PUM2, TFDP1, DYRK2, UGGT1, IKZF2, TOMM70, PPP4R3A, KMT2A, MARCHF4, SPICE1, USP25, SOX2, RIT2, MICAL3, TENT4A, CD47, PRKCB, ERLEC1,
CHUK, UFL1, SYT4, ZNF605, DCK, SIAH1, TMEFF2, CDH10, DKC1, ZNF704, PHLDA1, BDH2, ARFGEF1, AMFR, SCAND3, DBI, NABP1, HMGN1, NQO1, ARMC1, INPPL1, FMNL2, TAB2, MEX3B, METAP1,
TRPC1, FOXN2, SETBP1, CCNA2, SERPINB7, SNRPD1, SLC25A30, NFYA, RYK, SLC23A2, IGSF8, SIAH2, TUT4, PROSER1, PDCD4, C10orf90, HAND1, CYP26A1, NOVA1, PRSS35, RPS6KA3, ATF1, ARHGEF18, PRMT3, NETO1,
ARK2N, COG2, TRIP12, IQGAP2, USP42, CLDN12, EPG5, CYP26B1, BCOR, P2RY10, ST6GAL1, MKRN1, ZBED4, LIG4, DNAJB5, GRIK3, RHOB, BTBD10, TENM2, UBE2B, CDKN1B, HERPUD2, FGFR3, DCTD, C12orf75,
PPFIA1, NAB1, NR3C1, ERBB3, COL1A1, GRB2, RBM47, RNF180, SBSPON, DPH5, PGR, ZNF80, CAMKMT, ATL2, MAP3K2, PLEKHM3, PPP4R3B, MED13, TFPI2, RBPJ, NPM1, ZNF280D, GKAP1, ACSL3, CPEB3,
AFF3, HERC3, CALB1, RIMS4, ZNF3, SAR1B, ETF1, PGAP6, SEC16B, HBEGF, SNF8, HYCC1, SLC20A1, PLD5, YLPM1, WTAP, RYBP, WTIP, SPOCK3, NKX2-1, ADGRB3, MTSS1, BCKDHB, ABHD13, UBXN2B,
PANK4, ABLIM2, PSMD11, ZFHX4, PIK3R3, TENM4, SPTB, PKN1, NT5C2, YWHAZ, LRRTM2, HMGXB4, SNCA, TBC1D8, TMOD1, CYTH1, TLNRD1, FERMT2, CRISPLD1, IFRD1, PURA, XYLT1, KANSL1, REDIC1, TPPP,
DICER1, DCUN1D5, RALYL, COQ10A, ARAP2, EIF2AK4, PTPRD, GTF2I, APH1A, FBXO11, GPC4, GPC6, DDA1, GABRB3, ARHGAP24, RAP1B, CLK4, ZNF292, GRIK2, DNAJA2, NDST3, CELF2, RHOQ, PPP3R1, NECAB1,
PI4K2B, MTMR12, ANO4, MOSPD1, CD2AP, SLC25A37, EMB, ARL13B, LIN7C, UBE2G1, U2SURP, HIF1A, ISM1, IGFBPL1, TBP, KDM4C, CNEP1R1, ALDH5A1, CBX1, JAK2, DGCR2, CCNY, WWC3, TBR1, SLC25A11,
STRN3, CLINT1, FAT1, NTN4, ZC3H12C, HDAC2, RAB40B, SLC5A3, INPP5F, MRGBP, TGIF2-RAB5IF, GNB2, DHX33, BDNF, TCAIM, FOXJ3, NOL4, RAB5IF, MYT1L, UBXN4, YTHDF3, TOX3, SRGAP2, TIAL1, NREP,
CTBP2, MECOM, ACD, REEP1, DSEL, EN2, DNAAF9, CDC73, GTPBP1, BRINP3, EFNA2, PJA2, NCOR1, THAP11, PIGN, AKAP6, TRMT1L, GTF2IRD1, DAG1, TTC28, CBLL1, VRTN, MAPK6, ATRNL1, BCL2L1,
NUP98, NUFIP2, PTBP2, NET1, SMIM8, GABRA4, SYT6, SORBS1, KANSL1L, SNAPC1, DNAJC13, KIAA1549, UQCRB, KLHL29, POLH, PPARGC1B, YES1, KDELR1, SOX6, CNOT8, CS, AZIN1, DENND4B, FZD3, FAM161A,
PLEKHM1, KHSRP, OSBPL8, MZT1, PLAGL2, ASF1B, KMT2D, RYR3, SMOC1, STXBP6, TLCD3A, YTHDF1, HSBP1, NCAPD2, TMEM263, MCL1, ABI2, RBM22, TMCC1, FOXP2, GNG2, ACVR2B, CTNND1, TLK1, ESX1,
HMGCR, ELAVL1, ARID4A, BAZ2A, LZTS1, LPCAT3, FUBP1, CSNK1G1, HNRNPA3, JARID2, ACVR1, CELSR2, VASH2, ZNF567, ZFAND5, CAMK1D, UBE2H, CARTPT, RCHY1, GABBR2, ANO8, ILF3, N4BP2L2, CLUH, PDXDC1,
EREG, SPTSSA, PER3, PSIP1, CXCL14, CRAMP1, SV2A, DACT1, CYBB, ARHGEF6, ANKH, KMT2C, MATR3, PSD3, PIGM, AKAP1, TLE3, CNOT7, CDS2, GPR83, HSPA4, KLB, ST6GALNAC5, GJC1, ZCCHC14,
CTBP1, LHFPL3, RSBN1, CANX, ADGRF3, HMGB1, SETD7, ZBTB39, RAF1, CDKN2D, DCBLD2, SOX9, ZMAT2, COG3, TOR1AIP1, HOXC13, PCBP4, ZNF148, ETS1, ZNF395, INTS3, GID4, TCF7L2, NECTIN4, PRMT1,
PARP8, NEO1, VASP, GRAMD1C, MGA, ALMS1, TMBIM6, KIAA2013, CNPY2, TET2, R3HDM2, GPR153, PRKAA1, MARCHF5, MARCHF3, CASP6, KALRN, RHOBTB3, DNAL4, FAM107B, PPP2R2D, SEMA4D, MAML3, EMP2, MAT2B,
BRD9, GABRP, LRATD2, GAP43, ERP44, RPS27L, UBN2, KLHL15, NLGN1, DNAJC11, GPR12, ESRP1, MTCL2, PSTPIP2, LARP4B, MSI1, SCAF8, GLYR1, CDH4, PPP4C, HDGFL3, STK24, TSPAN9, NOTCH1, EEIG1,
RBM20, CTCF, GRK2, FGF14, DNAJB1, MAFB, LPGAT1, RNF6, CPSF2, RBM3, BCL9L, ZMYND8, TNPO1, GRAMD4, CPEB1, BTG2, HMGB3, CUX1, ZMYND19, PTBP1, PRC1, STRN, BACH1, SCAF4, TCF7L1,
SERTAD2, DIS3L2, C1QL2, NSMCE4A, DMRTB1, FHDC1, PIK3R1, SLC71A2, DCAF12, KMT5A, RBFOX2, DNAJB11, CSMD1, ARHGAP39, PPP1R1A, TGFBR3, ST8SIA3, ICE2, SOCS7, ZBTB7C, NCOA3, HOXA3, RELB, PSMA2, XPR1,
GRM4, LUC7L3, RPAP3, MMGT1, HAPLN3, GATA2, LIFR, PDS5A, NFIB, ZNF652, GLG1, H3-3A, RECK, KPNA4, DUS4L, AGPAT1, STAG2, NUDT11, ATP11A, PLPPR4, MED13L, RBBP4, UBXN2A, KCMF1, VTI1A,
WDR44, DMD, OTX1, IRX2, NWD2, RIMBP2, HUWE1, SEMA6D, SLC35A3, TMEM106C, NSD2, UBALD2, B3GALNT2, TIAM1, DYRK1A, MIMS2, BCL11A, EIF4E, AGPS, HDGF, ARHGAP29, ANKRD13C, CSNK2B, SSH3, AMBRA1,
USP24, SOX1, THSD7B, OTUD3, PTPN14, MACROD2, C3orf62, MOB4, HSPE1-MOB4, ADGRA2, SBK1, MAST4, SMARCD1, AKAP12, SHC3, TBL1X, NLK, USP7, ATRN, SYT1, EXD2, PHF23, RBM26, MGRN1, GFRA2,
DACH1, RBM14, SF3B3, KLF12, DMXL2, IP6K1, HNRNPC, KANK4, TMX1, OSMR, MYEF2, KIAA0408, SLC16A4, FYRD1, FOXD3, SLC35D1, MKRN3, KDM7A, RRP1B, PTK2, TEX261, HNRNPDL, IGF2R, NKAIN1, VAV2,
ZEB1, MAB21L1, HDAC3, TENM1, GRIN2D, BORCS6, SRSF7, DNMT3B, MBTD1, TIPRL, PTMS, DDX46, RBMS2, KAT6B, PDS5B, SCML2, PHKB, PLAT, TRIM28, SSU72, USP31, TRPM7, IFT54, VEGFA, SSH2,
CIZ1, CTDP1, NR2C2, PPARD, ZZEF1, INTS13, CNBP, EGR3, BCLAF3, ACVR2A, CREM, KCNJ13, MARCHF6, PTPRE, MEX3C, MRS2, METTL9, TWSG1, NFAT5, IFT80, RAC1, ZNF207, RABEP1, HCFC1, ARID1A,
PCSK2, SOS1, SSR3, DYNC1LI2, JMY, SGMS2, DTNA, LRFN3, EIF4H, ZNF384, DLX2, FUT8, ARL6IP6, GRIA2, DESI2, LAMTOR1, CLDN11, SHANK3, GTF2H5, KLHL9, USP37, B3GALT2, PITPNM3, PIGA, CCND2,
CNNM2, SIDT2, TRERF1, ADNP, SOWAHA, PAG1, POU3F1, LPP, GPD2, GOSR2, CPNE8, GOLGA1, SLF2, CDC42BPB, FBXO21, PCMTD1, ZMYM3, INSYN2A, YBX2, NIPBL, RARA, PAPPA, FGF12, UBR5, ZFYVE16,
MAP2K4, RUNX3, ARL8A, ARMC8, ARX, TESC, SYNCRIP, SLC35C1, CAMTA1, ITM2C, TXNDC15, PLXNA2, RSKR, SFMBT1, ZCCHC8, VIM, TMEM230, PCBP1, XRN1, CEP85L, BLCAP, ARCN1, BMAL1, KIF26A, ARHGEF26,
BMP3, SIGLEC1, RGS7BP, RBM17, PAK2, HIVEP2, KCTD12, SHISA9, PTPN5, FRMPD4, OTX2, ZFR, ATP2A2, PCGF3, MARCKSL1, PGAP1, GSE1, MAK16, SH3BP4, CPEB2, SORCS1, NUMA1, DOCK3, CELF1, PSME3,
CFAP97, GRIN3A, ANP32A, DCLK1, MFN1, SMURF1, HMGN3, SMARCAD1, PRRC2B, RAB3GAP1, PPP1R21, EXTL3, NPAS3, BCR, KCNJ2, GNAI3, CAB39, DMRTA2, LRRN3, ZMIZ1, RORB, KCNJ18, ERLIN1, ZNF618, ELAVL2,
SMCHD1, LSM12, MOB1B, CFAP44, PDAP1, PMEPA1, ERLIN2, GLRA3, COL4A5, FAM76B, UBE2R2, TMEM65, TM9SF3, QTMAN, ATP2B2, TSPAN3, IPMK, COPS2, EBF1, DCAF11, INTS6, AFAP1, TOP1, SATB1, STIM2,
NRIP1, OTUD7B, CSNK1A1, GATC, NOTCH2NLA, RGL1, MVB12B, UGDH, VAPA, SHMT2, TAFA5, TRAF7, PBX1, NAA15, MID2, ERG28, PNPLA4, PRPF38B, NOTCH2, IFFO2, HELZ, CREB5, PRRC2C, KLHL5, MYNN,
MAP3K3, RNF2, ARK2C, CYP4V2, KLF3, DCLK2, SMAD4, CYLD, ATXN7L1, NUP50, RBMS1, RBMS3, PPP3CA, MAFG, STX7, ARHGAP5, CREBBP, BRWD3, KCNJ12, CNOT6L, LCORL, GDF6, AHCYL1, SEZ6L, CLSPN,
XIAP, SPPL3, CHP1, PKIA, ATRX, SECISBP2L, MYORG, ZDHHC8, PDE6B, NAMPT, DDX3X, SEC62, SATB2, UNC5D, RIMS1, GNG12, C1orf21, SPRY4, BCAP29, CUL3, TOX, SLC2A1, UNKL, FECH, MRPL17,
MAPKBP1, IPPK, TRUB1, KSR2, MTDH, BNC2, MARK4, PHF2, TMEM86A, VEZF1, ZNF106, DPY19L1, FAM204A, PEX5L, NUS1, NEGR1, RASGRF1, ALCAM, BSN, TAOK1, OCLN, CALM1, DGCR8, PHF21B, SOX11,
LYRM2, PPP1CB, DPY19L3, HCFC2, ANKRD33B, PITPNB, QKI, SLC36A1, SKI, KLHL3, CPSF6, NMT2, NECAP1, FLI1, NDST1, MBNL2, AMOTL2, MARCKS, ASH1L, KAZN, KDM5A, TASOR, GIGYF2, RIMOC1, SSR1,
LIN54, UBE2W, EFNA5, LRATD1, DTD2, MBNL1, SLC12A2, DPP8, TBC1D15, STARD13, WNT5A, MDM4, ACVR1B, SELENON, BPNT2, TMEM135, RAB22A, TRAPPC10, IPO5, ZNF260, TSHZ2, LONRF2, PPARGC1A, ATP2B4, AEBP2,
H3-3B, ZFX, TENT4B, MEX3A, ZNF770, SLAIN2, RNF150, SMAD2, GSK3B, VANGL2, MAF, STX11, SMAD5, KPNA1, RAB2A, PRTG, USP46, NEBL, LRRC15, NFIA, ARID2, PRKCA, PANK1, ST8SIA4, PEX13,
MTCL3, ONECUT2, FGD6, KCTD10, TTYH2, SNX27, PAN3, PURB, NOS1AP, SOX4, HIF1AN, TMOD2, KDSR, DNAJC18, TADA2B, QTRT2, IDE, ABLIM1, RAB6B, PAQR5, BTBD7, NAA50, ANKRD52, STK4, LRCH1,
ZBTB44, MBNL3, ALG10B, ZNF516, SPIRE1, HDAC4, MPZL1, SLC2A12, PRKAA2, SLC30A7, CREBRF, TSTD2, SYNPO2, ERCC4, CLCN5, ZEB2, STX17

Link: http://www.targetscan.org/cgi-bin/targetscan/vert_70/targetscan.cgi?mirg=hsa-miR-548ae
